otic placode formation (GO:0043049)
Danio rerio, FishEnrichr library GO Biological Process 2018

Set type: genes annotated to a Gene Ontology biological process

Genes (23):
- tfap2c (transcription factor AP-2 gamma (activating enhancer binding protein 2 gamma))
- dlx4b (distal-less homeobox 4b)
- fsta (follistatin a)
- bmper (BMP binding endothelial regulator)
- fgf3 (fibroblast growth factor 3)
- stm (starmaker)
- msx1b (muscle segment homeobox 1b)
- smad5 (SMAD family member 5)
- sox9a (SRY-box transcription factor 9a)
- hnf1ba (HNF1 homeobox Ba)
- msx3 (muscle segment homeobox 3)
- msx1a (muscle segment homeobox 1a)
- dlx3b (distal-less homeobox 3b)
- tfap2a (transcription factor AP-2 alpha)
- chrd (chordin)
- pax8 (paired box 8)
- fgf8a (fibroblast growth factor 8a)
- foxi1 (forkhead box i1)
- wnt8b (wingless-type MMTV integration site family, member 8b)
- pax2a (paired box 2a)
- gata3 (GATA binding protein 3)
- sox9b (SRY-box transcription factor 9b)
- sox3 (SRY-box transcription factor 3)
